Organism: Homo sapiens
Source: miEAA, miRWalk GO mature

microRNAs (152):
hsa-let-7a-5p, hsa-miR-423-3p, hsa-miR-128-3p, hsa-miR-155-5p, hsa-miR-612, hsa-miR-26a-5p, hsa-miR-19b-3p, hsa-miR-34a-5p, hsa-miR-103a-3p, hsa-miR-26b-5p, hsa-miR-17-3p, hsa-let-7b-5p, hsa-miR-199a-5p, hsa-miR-9-5p, hsa-miR-769-3p, hsa-let-7c-5p, hsa-miR-605-5p, hsa-miR-151a-5p, hsa-miR-223-3p, hsa-miR-331-3p, hsa-miR-320a-3p, hsa-miR-144-3p, hsa-miR-149-5p, hsa-miR-361-5p, hsa-miR-196a-5p,
hsa-miR-484, hsa-miR-1260b, hsa-miR-19a-3p, hsa-miR-183-5p, hsa-miR-339-5p, hsa-miR-23b-3p, hsa-miR-191-5p, hsa-miR-498-5p, hsa-miR-16-5p, hsa-miR-1285-3p, hsa-miR-93-3p, hsa-miR-519a-3p, hsa-mir-877, hsa-mir-106a, hsa-miR-106b-5p, hsa-miR-548b-3p, hsa-miR-448, hsa-miR-18b-5p, hsa-miR-25-3p, hsa-miR-7-5p, hsa-miR-320b, hsa-miR-18a-5p, hsa-miR-200b-3p, hsa-miR-195-5p, hsa-miR-221-3p,
hsa-miR-215-5p, hsa-miR-1226-3p, hsa-miR-181b-5p, hsa-miR-150-5p, hsa-miR-27a-3p, hsa-miR-214-3p, hsa-miR-107, hsa-miR-324-3p, hsa-miR-18a-3p, hsa-miR-940, hsa-miR-1180-3p, hsa-miR-99b-5p, hsa-miR-31-5p, hsa-miR-30d-5p, hsa-miR-92a-3p, hsa-miR-30e-5p, hsa-miR-192-5p, hsa-miR-708-3p, hsa-miR-100-5p, hsa-miR-29b-3p, hsa-miR-935, hsa-miR-212-3p, hsa-miR-93-5p, hsa-miR-877-5p, hsa-miR-92a-1-5p,
hsa-miR-28-5p, hsa-miR-744-5p, hsa-miR-449a, hsa-miR-32-5p, hsa-miR-148b-3p, hsa-miR-216a-5p, hsa-miR-324-5p, hsa-miR-20a-5p, hsa-let-7f-5p, hsa-miR-132-3p, hsa-miR-217-5p, hsa-miR-188-5p, hsa-miR-519d-3p, hsa-miR-1229-3p, hsa-miR-181a-5p, hsa-miR-675-5p, hsa-miR-1301-3p, hsa-mir-106b, hsa-miR-30b-5p, hsa-miR-106a-5p, hsa-miR-197-3p, hsa-miR-34c-5p, hsa-miR-449b-5p, hsa-miR-10a-5p, hsa-miR-454-3p,
hsa-miR-335-5p, hsa-miR-519c-3p, hsa-miR-485-5p, hsa-miR-200c-3p, hsa-miR-30c-5p, hsa-miR-608, hsa-miR-760, hsa-miR-21-5p, hsa-miR-29a-3p, hsa-miR-29c-3p, hsa-miR-101-3p, hsa-miR-92b-3p, hsa-miR-652-3p, hsa-miR-296-3p, hsa-miR-590-3p, hsa-miR-200a-3p, hsa-miR-125b-5p, hsa-miR-494-3p, hsa-miR-129-5p, hsa-miR-615-3p, hsa-let-7e-5p, hsa-miR-141-3p, hsa-miR-429, hsa-miR-124-3p, hsa-miR-193b-3p,
hsa-miR-138-5p, hsa-miR-10b-5p, hsa-miR-421, hsa-miR-296-5p, hsa-miR-22-3p, hsa-miR-186-5p, hsa-miR-17-5p, hsa-miR-504-5p, hsa-miR-24-3p, hsa-miR-877-3p, hsa-miR-151a-3p, hsa-miR-222-3p, hsa-miR-505-3p, hsa-miR-340-5p, hsa-miR-378a-3p, hsa-miR-23a-3p, hsa-miR-423-5p, hsa-miR-98-5p, hsa-miR-34b-5p, hsa-miR-380-5p, hsa-miR-130b-3p, hsa-miR-20b-5p, hsa-miR-1-3p, hsa-miR-99a-5p, hsa-miR-125a-5p,
hsa-miR-181c-5p, hsa-miR-15a-5p

microRNA set: GO0016605 pml body
